Organism: Drosophila melanogaster
Source: Gene Ontology annotations
Aspect: biological process
Evidence codes: IBA biological aspect of ancestor; IEA electronic annotation; IEP expression pattern; IGI genetic interaction; IMP mutant phenotype; ISS sequence or structural similarity

Genes annotated directly (21):
- ana1 (anastral spindle 1): involved in, IMP PMID:19293139
- asun (asunder): involved in, IMP PMID:19357193
- CG9222 (uncharacterized protein): acts upstream of, IMP PMID:40335644
- Dhc16F (Dynein heavy chain at 16F): involved in, IEP PMID:34553759
- Dhc36C (Dynein heavy chain at 36C): involved in, IEP PMID:34553759; IEA
- Dhc62B (Dynein heavy chain at 62B): involved in, IEP PMID:34553759
- Dhc98D (Dynein heavy chain at 89D): involved in, IEP PMID:34553759
- Dnaaf5 (Dynein axonemal assembly factor 5): involved in, IMP PMID:25232951; IBA
- Dnah3 (dynein, axonemal, heavy chain 3): involved in, IEP PMID:34553759
- Dpy-30L2 (Dpy-30-like 2): involved in, IMP PMID:18588663
- gudu (gudu): acts upstream of, IGI with CG9222 PMID:40335644
- jar (jaguar): involved in, IMP PMID:10588662
- JYalpha (JYalpha): involved in, IMP PMID:16960009
- kl-3 (male fertility factor kl3): involved in, IEP PMID:34553759
- lobo (lost boys): involved in, IMP PMID:21289096; IBA
- mmm (missing minor mitochondria): involved in, IMP PMID:34822845
- Ntl (Neurotransmitter transporter-like): involved in, IMP PMID:21298005
- Pkd2 (Polycystic kidney disease 2): involved in, IMP PMID:14680633; IMP PMID:14680634; IMP PMID:21289096; IMP PMID:21293028; 1 more
- sac (sterile affecting ciliogenesis): involved in, IMP PMID:34822845
- tous (testes of unusual size): involved in, IMP PMID:34822845
- Zmynd10 (Zinc finger MYND-type containing 10): involved in, IMP PMID:23891471

Genes annotated directly: involved in, ISS (5):
CG14325 CG17450 CG32819 CG32820 Gas8

Genes annotated directly: involved in, IBA (6):
- CG33489 (uncharacterized protein)
- TTLL3B (Tubulin tyrosine ligase-like 3B)
- TTLL3A (Tubulin tyrosine ligase-like 3A)
- CG32086 (uncharacterized protein)
- CG13855 (uncharacterized protein)
- CG33490 (uncharacterized protein)

Further genes annotated to more specific terms (31):
Cby, Fmr1, CG30268, SAK, CG13032, Mst84Db, dila, CG16719, Bug22, alphaTub84D, TTLL1A, CG17118, nsr, Dnaaf3, Mst84Dd, Klp59D, CG34297, unc, CG17687, hmw, CG6980, Cep135, TTLL1B, orb2, CG30275,
B9d2, tctn, Mst84Dc, asl, Mst84Da, CG12395

GO term: flagellated sperm motility
The directed, self-propelled movement of a cilium (aka flagellum) that contributes to the movement of a flagellated sperm.
Identifier: GO:0030317
Synonyms: flagellated sperm movement; sperm flagellum movement; sperm flagellum movement involved in flagellated sperm motility; sperm flagellum movement involved in flagellated sperm movement
Parent terms: is a cilium-dependent cell motility; is a cilium movement involved in cell motility; is a sperm motility
Child terms with annotated genes: sperm flagellum assembly (35)
